Organism: Homo sapiens
Source: Harmonizome dataset Klijn et al., Nat. Biotechnol., 2015 Cell Line Gene Expression Profiles
Set type: cell line
Association: gene-cell line associations by differential expression of gene across cell lines
Measurement: gene expression by RNA-seq

High expression (772):
THOC1, USP14, RPRD1A, DHCR7, NADSYN1, NDC80, ZNF271P, METTL4, SMCHD1, ELP2, WDHD1, ENOSF1, UTP23, C18ORF21, PPFIA1, ZNF845, TYMS, CTTN, TSEN34, L2HGDH, FCF1, SNORD77, MLH3, KTN1, GALNT1,
PSMA3, ZNF765, NAA50, LOC220729, LOC731605, HSP90AB3P, YES1, MTBP, PSMC6, BCLAF1, ZNF761, USP45, MTHFD1, EIF3H, TGIF1, DLGAP1-AS1, ZBTB2, BLM, HMGN3-AS1, MED30, RAD21, SNORD45C, RAD21-AS1, RTRAF, MRPL21,
METAP1, PRPF31, CEP43, TYMSOS, MOCOS, VCPKMT, ZNF397, LRCH3, MCM9, TMEM123, HSP90AB2P, TTLL5, ZNF24, KIF14, JADE2, FBXO30, SEPTIN2, KTN1-AS1, STYX, SNORA33, MCM4, ZMYM1, AGPAT5, AUNIP, SAMD12,
DEK, CAPRIN1, RPEL1, DENND10P1, DLGAP5, SOCS4, SLIRP, DBT, MRPL13, XXYLT1, GNPNAT1, VTA1, CPT1A, ZWILCH, RPE, ZNF146, MAP4K5, LIN52, ISG20L2, TMX1, TRMT10C, TMTC3, MRPL19, PNKP, H19,
API5, WDR89, EIF2S1, CAMKK1, GTPBP8, HMGN3, TBC1D31, TCP1, RPAP2, NDC1, PTGES3, HMGCS1, DMKN, CAGE1, ELP1, TPM3P9, ESCO2, TESMIN, HSP90AA4P, SLC39A6, NAA25, QTRT2, SYNJ2BP-COX16, PRC1-AS1, CNIH1,
CCDC138, CENPQ, XPO1, LINS1, TRMT5, LIG1, TFRC, LSG1, RMP64, SNORD50B, SNN, NAT10, RIOX1, SNORD22, FASTKD2, SCARNA27, BRMS1L, COX16, LRRC58, LATS1, MIR4775, SNORD101, MIR548AA1, SNORA16A, ATAD2,
TBC1D32, LTV1, FADD, RPL35A, CIP2A, SCLY, MIR548D1, SNORD60, SMC5, MYL12B, SNRPA1, NUP133, METTL5, PVT1, NT5DC1, SNORA10, DLK2, ICE1, MIR3610, MRPL1, PRPF40A, HSP90AA1, DUSP11, POLE2, SLC30A6,
DMAC2L, HSD17B12, AP5M1, LTO1, TRMT61B, INO80C, TICRR, TMCO6, POLR3G, PPP1R21, CDCA2, SYNCRIP, PHOSPHO2, PDHX, RBL1, LCLAT1, RPGRIP1L, MMS22L, SSB, CNOT3, CHAC2, CHCHD7, EIF5, ZAN, MIR1244-2,
TMEM69, UTP20, HDGF, ALKBH1, SNORA57, TMEM147, DNAJC25-GNG10, DSCC1, UBE2V2, AMER1, MIR3651, EXT1, CYB5R4, FAM91A1, MUC4, DENR, GTF2H3, ZNF812P, WDR75, NEMF, REPS1, TIPIN, GNG10, SNORA61, AHSA1,
LOC732360, ZNF280C, SQLE, TDG, PRDM11, SNORD12, HSPBP1, CARNMT1, MRPL35, MNAT1, TARDBP, MAPRE2, IRF3, TAF2, SUPT16H, ACAD9, FAT2, RDH11, GMFB, PRKAA1, RWDD4, TSACC, UNG, NUCKS1, DNAAF2,
FASTKD3, LRR1, NUP160, DDX52, AHCTF1, BRIX1, THUMPD2, NUP43, LINC00471, CCNYL1, OPA1, SNORD63, METTL8, ADSS2, IGHMBP2, MRPL50, BAG2, SYNJ2BP, SNORD74, L3HYPDH, CTAGE7P, NAA30, HEATR1, KLHL31, BARD1,
NSUN2, B3GALNT2, FBXO45, YBX3P1, TBP, MIS18BP1, MAL2, TTC8, LOC100506469, FLVCR1, RIOX2, TGS1, RBM27, GLMN, MED6, ORC2, BSX, SNORD29, USP39, SLF1, CCNC, KIF4B, CDKN3, UBE2K, TCOF1,
ZSWIM9, SOX15, NUP37, RPAP3, NAE1, SNORA84, ZNF326, CORO6, ACAT2, RUVBL1, CCND1, ANAPC1, SLC22A1, ZFP64, ZNF19, CBX3P2, ORC1, SPRTN, RPP40, ACACA, ATP13A3, DTL, ALDH3A2, SNHG4, KLF16,
ARL5A, SNORD49A, FBXO2, THOC6, GAPDH, MIR590, GNAI1, SNORD52, NADK2, CHD1, EXOC5, PRMT1, CDKL1, AMMECR1, SNORD99, LOC100507564, FMR1-AS1, XTBD1, SDHAP1, HSPA1L, SNORA29, SOWAHC, MED21, PHIP, HNRNPC,
MOB1A, S100A2, SNORA44, GNRH1, RXYLT1, CCNT2, MTMR2, RLIG1, NOP58, TAB2, SNORD79, HSP90B3P, MAP3K21, MIPEPP3, NUP155, RRP15, UBE2F-SCLY, ZSCAN12P1, NPM1, ALG6, CENPE, BCL2L12, ATG14, SNORD30, ME1,
MIS12, KANSL1L, POLQ, ORC3, RFC5, ZNF232, MIX23, PROX2, TPCN2, GCLM, MTRF1L, PANK3, EIF5AL1, CMSS1, RFESD, ABCE1, YAP1, TBCB, KCTD9, ACAP2, PRC1, XPO7, PPP2R5E, CCT3, MTRR,
LOC284009, NIT2, POLR2I, APIP, ZNF200, GEMIN2, AGFG1, ZMPSTE24, ZNF480, NMI, TCERG1, WASHC5, SLC38A6, WRN, MTFR2, LIAS, PNPT1, CFAP97, GK5, SNORA13, PRKDC, NAA15, TLCD1, NETO2, ING2,
TATDN1, HNRNPA3P1, PIPSL, HSD17B7, RPA1, CEP126, SREK1, TTC27, MPL, G2E3, WDR62, ALG1L1P, TBX19, SCO1, LOC100506248, DNAAF3, DLST, GCSH, UTP25, SCARB1, SET, TTK, PROSER3, TMEM181, HEATR4,
SKP2, FGD3, CDC23, PSMA2, PLD2, SLC15A2, HAUS5, TKT, LCTL, KATNBL1P6, PRDX1, SNORD88C, UCHL5, CRYBG3, DHX9, RNASEH1-DT, SNORA73A, SSRP1, NUCLEOLIN, SLC35G1, PTPRK, ZSCAN30, FBXO34, SPDYA, MCCD1,
DDX46, BCAT2, CEP83, RIF1, RPS7, PELP1, TXN, MRPL32, CCT5, TIMM9, NR1D2, TWF1, DLGAP1-AS2, SNORD42A, HSPA1B, TRIP13, ODR4, TVP23B, PSMC1, NUP35, KNOP1, FYTTD1, C1orf53, HSPE1, UMPS,
FBXO5, OIP5, RUVBL2, PPA2, C1QBP, HSP90AB1, YY1, FUBP1, SNORD45A, SNORD35A, AP4S1, AIDA, TARBP1, SNORD32A, ARL13B, WDR53, PIK3R4, ARTN, ZNG1B, MRPL42, PMS1, TFG, LMLN, C1orf74, TYW2,
SSX2IP, TAF1A, PRP4K, HACD2, PNPLA3, UTP18, NRAV, PYGL, SNORD44, ZNF565, OGFRP1, DIPK2A, SNORA71C, BDH1, HDAC3, ZRANB3, SNORD78, SNHG12, ARL17A, SMC6, ENOPH1, PPIL4, SNORD47, SLC39A10, MRPL18,
PEX3, LOC100294341, GRWD1, RAD1, THOC3, SFN, HELLS, RBBP8, CDC20, ASB7, ERG28, CDCA7, STAB2, HSPE1-MOB4, CENPS, USP40, GEMIN4, RPAIN, LOC649330, MTHFD1L, ZKSCAN8P1, DICER1, ATR, SCAI, CASP8AP2,
NEDD1, MIR1244-1, DUSP12, COQ3, DHX33, WDR43, PSMA3-AS1, ERMARD, MIRLET7D, HNRNPCL1, ITGB3BP, IMPACT, HNRNPK, ERCC6L, KIAA0586, SNORD28, ADCY10, HSPA1A, GCLC, MSH2, RCC1, SLC35A5, DCPH1, UGDH, FANCB,
MIR4258, CSE1L, COA7, WNT4, PTMA, ARHGEF19, NEIL3, UQCRFS1, GABPB2, CASP3, SRSF11, MRPL3, TSR1, HSF2, DEPDC1, LRP8, LOC100506990, DDIAS, SNORD31, WDR33, ORC4, LRRC69, SNORD75, NUBPL, GEMIN5,
GPATCH4, AGPS, RPL9, MSH6, SRR, NOL8, SNRPD1, POLD3, LOC100652897, RBBP6, CEP78, HSPA4, DDI2, DAG1, PDS5A, PIGW, BRI3BP, TAF1B, ZNF488, KPNA1, PAK2, SNORD76, RADX, FUBP3, JKAMP,
PLCB3, FTL, POLA1, RBM42, ZNF302, SRD5A1, MKNK1, PAPOLA, SNORD12C, CTDSPL2, PUS7, SNRNP70, MBOAT7, LRRC8B, C1orf174, NCBP2, SNORD45B, PSMD14, TYW1B, ABCC2, PRSS54, SRFBP1, SLC18B1, ALCAM, MYH3,
B3GNT5, USP37, PIGF, ZC3H8, R3HDM1, AJUBA, CCDC66, LRRC8D, MIB1, H2BC13, C8orf76, SNORD51, SNORD21, LOC643387, FAM135A, RFT1, ZNF180, PPIG, TMEM14A, PLAG1, IARS2, MAP3K4, SNORA9, GATM, RNPC3,
SNORD67, LOC100287896, LRPPRC, TPM3, MIR1204, SNORA20, NRARP, USP1, ALDH16A1, POLR3B, OLA1, LRRC39, PM20D2, RFC1, GAPDHS, NLN, HPRT1, ANGEL1, SNORD43, XRCC6, SNORD139, CHURC1-FNTB, KPTN, ABITRAM, ISOC2,
SNORA59A, ACTR10, RBM25, MRPS15, DNMT3B, KITLG, SCML2, FJX1, SIX4, GALNT7, RTN4IP1, COL7A1, BRCA1, LINC01176, DSE, STIP1, DNAL1, OSGEP, TTI1, UBE4B, RPF2, TRIM16L, ZC3H14, RNPEP, SIX1,
NUP88, COMMD2, COLEC11, NAA35, HOMER1, NUS1, PRPS2, MAIP1, PSMD1, LOC100129518, U2SURP, SNORD46, SRSF10, UBQLN4, ERAP2, SAV1, EIF2AK2, HSPD1, PHF5A, RAPGEFL1, MSTO1, KIF20A

Low expression (739):
MIR4800, ZSWIM3, ITGA10, PLCD1, SMPD1, DNAJC28, ZNF787, LOC100652768, CTPS2, SIDT2, TECPR1, ZNF383, PPP2R5B, C2CD2L, CACNA2D2, ZNF446, TTLL11, SLC25A42, PRADC1, MXD4, STARD3NL, OPRL1, LOC100288778, DCAF5, H2BC5,
ZNF821, TMEM175, ZNF260, YPEL5, PCBP4, CHFR, LOC202181, TMX4, DCP1B, LRIF1, GPSM3, TOLLIP, SIRT2, ACOX1, ZNF529, VPS28, SEC14L1, BACE1-AS, INAFM2, ZNF585A, WAS, ARMCX3-AS1, MAP1LC3B, NATD1, KIAA0513,
MAPK8IP2, ZNF708, SPIN4, CIB2, TMEM219, SLC2A13, PGAP6, RCAN1, POPDC2, PTPRG, TADA3, ASTN2, CLK3, CYTH1, TIRAP, POU6F1, FRG1BP, ZHX3, MACO1, MYADML2, AIFM3, NUDT7, ZNF134, GGT7, FOXO4,
KEAP1, MACF1, NR4A3, STIM1, IL11RA, SMAP2, ZNF563, ZNF490, ZNF763, TSC22D4, AAMDC, ZNF324B, ARCN1, ZNF862, VPS11, ZCWPW2, SPAG16, RASD1, ZNF493, HMGN2P46, TADA2B, CALCOCO1, PRDX2, ARMCX3, PCLO,
LINC00933, STOML1, PSPN, USP6, PIERCE2, APBB1, ACRBP, CYLD, AFF1, KIF5A, ZNF530, FKBP8, GSTM2, KAT2B, ATOSB, KDM4B, EVI5L, LINC00663, CREB3L2, AGO4, ZNF140, GPHN, WDR45, ZNF701, ZNF585B,
ATP8A1, LOC100506634, TCP11L2, DCTN3, ZNF808, PROZ, ZNF605, VMO1, ZNF20, GOLGA6L5P, ZSCAN2, PRKACA, ZNF641, KCTD2, PSD, ZNF625-ZNF20, ZNF497, DYNLRB1, DNAJB9, RAB40B, CMTM7, FRS3, ZMYND10, CDS2, IFI27,
ODAD4, PDCD4-AS1, HINFP, TMEM129, ZNF695, BIVM-ERCC5, LYRM9, PPP1R9B, TLE5, ZNF614, MAP3K3, NRN1L, CUEDC2, MOB2, SEC24C, HMGN5, SYNJ1, VPS26B, GRB2, TCAP, PODNL1, CCDC74A, SCAPER, ANKRD44, COLGALT2,
RPS5, UNK, TMEM121, LINC00115, PDE6G, LOC100506746, MMP24, INPPL1, ZNF805, CHPF2, PDZD7, FRG1, MGRN1, VPS18, SEPSECS-DT, LOC730098, ZNF837, ZNF441, ATP6V1F, CYB5D2, MTMR14, LMBR1L, CNBD2, LINC01003, MICAL1,
DNAJB5, NFATC2, GAK, ZSCAN16, NBEA, CDKN2C, STPG3-AS1, SMARCA2, CYP4V2, SCARNA9, OSCAR, CNIH3, PEX11B, ATP6V0D1, TLNRD1, ZNF93, ROCK1, MSH4, SMARCD3, CIAO1, ERVK3-1, MAST1, MPPE1, WIPI1, RTN2,
ADD1, GARRE1, CUTA, MAGED1, RAB11B-AS1, COPG1, SEPTIN1, CHMP2A, CMA1, CHAC1, ACAA2, MTFR1L, MINDY1, APOLD1, SNORD1A, ZNF681, SARS1, TMEM216, STK40, DCHS1, LOC100506518, CPQ, APC2, ZACN, CRELD1,
A1BG-AS1, RNF4, EXOC7, ZNF443, SH3BGRL, PLEKHM1, MRI1, PAOX, PML, RPS6KL1, ZNF425, ERCC5, CCDC126, TMEM59L, HMBS, NHLRC4, IQCN, CCNDBP1, MIR671, ZFYVE1, APLF, LARGE1, SLC25A45, HSF1, BACE1,
CDNF, EIF2AK3, DISP2, TTLL1, HSD17B14, CADPS2, STPG3, TMEM198, FBXL9P, DORIP1, GRK4, LOC646471, ACTR1A, ZSWIM8, MOSPD3, PIP4K2A, GIPR, CASS4, GRB10, MAN2A2, RAB11B, PLCB4, LIMD2, FAM193A, POLR3GL,
KLF6, KDM7A, ITSN2, PPM1K, LOC113230, NDST2, UPRT, LOC100289097, ABCA17P, FBXO24, SEPT5-GP1BB, WBP1L, MIR3656, SNX21, DECR1, RNF144A, PLOD3, JMJD6, CCNB3, ZNF799, ABHD14A, UBALD2, DISC1, ATG4A, ZNF584,
LOC390937, RASSF4, LOC283788, FBXO48, ZNF132, RASGRP4, PXK, DNAJC4, CACFD1, KANSL1-AS1, FMNL3, USP47, WDTC1, COG1, ZNF670-ZNF695, CREBRF, LRCH4, TSHZ1, TAPT1, ZNF738, COPE, MIR4667, ZNF595, SECISBP2L, SESN2,
TTYH2, THEMIS2, MYO15A, MYEF2, SEMA4G, KCNN1, PSMG3-AS1, ZNF426, HELZ, GSTM4, P4HB, WBP2, SEPTIN5, RSPH9, SLAIN2, TBC1D25, ZNF428, RASSF5, ZNF726, ALG9, TMUB1, SEMA6C, NEU1, RABAC1, GPR162,
BRSK1, IL23A, ETFBKMT, LRRC37B, MVB12B, PMS2P9, PKN1, SEPTIN6, UBE4A, NOS3, SEPTIN11, EPC1, MBD1, TNRC6C, FBXL5, ACTR1B, PGPEP1, CAMTA2, GRINA, STON1-GTF2A1L, ACOX3, MIR635, IFI27L2, ZNHIT1, DNASE1L1,
TEN1, FAM32A, VAMP4, LMF1, MAP1LC3B2, RAB3A, C6orf89, ZNF562, ENTPD6, RGS12, PHF21A, IPO5P1, TMT1B, KIF26B, SLC30A9, CRYL1, DEPTOR, SCN1B, DIXDC1, TP53INP1, CYB5R2, ABHD14B, LOC100507419, GPR35, PPM1M,
LOC100507291, ARSD, RAB5B, UBE2M, MIR4687, NHLH1, LRRC37A3, PNPLA8, DNAJC1, ZSCAN22, SOS2, TERF2IP, MEGF11, MEIS3, TMEM94, ZSWIM8-AS1, TRIM24, OPTN, TMEM131, TMEM9B, RAB24, RAB37, USP27X, KLF2, CAPS,
SH3BGR, NTAN1, AP4B1, DDA1, ABTB1, MAGED2, WDR37, HERC3, PIP4P2, ZBTB49, ATP5MG, ZNF433, CDC14A, UBXN6, LOC100130027, CSRNP1, TCTA, ZNF703, ACOT8, ZFTRAF1, ASB8, ANGPTL4, TESK1, FICD, ASCC2,
TP53INP2, ILK, TGIF2, ERN1, RAPGEF2, DLGAP3, SLC46A3, STX4, USP20, TOM1, MON1A, MIR1282, RFNG, AKAP3, ZNF320, IAH1, MFSD1, BORCS6, CELF5, SPRED2, HEATR5B, NFKBIL1, SLC44A4, GNAI2, SNPH,
PARVB, TGFB1I1, CTBP1, CHDH, PCOLCE-AS1, TNFRSF1B, LAMTOR1, GRAMD1A, BTBD10, ANAPC13, ZER1, RBPJ, CALCOCO2, C2orf92, SEC22B, ZNF324, NDUFV2, SERF2, FAM8A1, HERC1, AIP, PINK1, PRPF40B, TMEM45B, TTLL3,
UBE2MP1, KCNE2, STN1, CALR, NBR1, HYLS1, DUSP8, IFT46, TBC1D12, MINDY3, ATP6AP1, SLC4A8, IFNGR2, STARD3, SEC24D, LACTB, MIR4701, TLE6, FBXW5, SLC35E1, ATOSA, RPL29, CHST14, SIL1, GLCCI1,
SEPTIN4, ZKSCAN5, SMIM5, DGKQ, SIK2, DCAF7, STYXL1, MAGI1, RIMKLA, HERPUD1, MSRB2, PRICKLE4, NICN1, FBH1, BCORL1, CAMK1D, CAPN3, SOCS6, MEST, ZNF460, PRKAR2A-AS1, XPNPEP1, WDR13, COMMD3, MIR4743,
LINC00957, KBTBD8, PCGF3, KMT2C, FBXW4, ATP6V0E2, MAP1LC3A, PLEKHM1P1, RMDN3, BRPF3, TRAK1, RNF19A, PLEKHG2, SERINC4, POMGNT2, LOC145783, THRA, TFEB, LTK, PI4KA, TRAPPC4, PARP16, LTBP4, EEIG2, MPP1,
CTBP1-AS, TSSC4, TMEM59, ZNF833P, PGAM2, HLTF, ADAMTS13, KLHL24, TBC1D1, WDR83, KASH5, SRRM5, PDE3B, DOCK4, DDX6, TBXAS1, GORASP1, KLF9, ITGA9, TSG101, WAC-AS1, SPACA9, LRRC70, MYL5, CHST12,
FIS1, SYN1, DNM2, OS9, ADM2, CLCN5, PHYH, HLA-F-AS1, NEO1, GAB2, HAGH, HFE, SIGLEC10, WDR97, NF2, RAB6B, SLC2A1-DT, DLGAP4, MSRA, ARHGAP42, SPACDR, PTDSS2, FBRS, RNF214, CAPN5,
STON1, SIRAL1, SLC43A1, NUDT17, ZEB1-AS1, C11orf65, NUP50-DT, SLC38A10, PBXIP1, GPSM1, SAP30BP, BRK1, H2BC8, ZNF706, ZNG1F, APLP1, ABHD8, NCK2, N4BP2L1, ABCA3, LOC100294145, WBP1, CACNA1A, PCDHB9, RNF216P1,
TCN2, TMEM50B, CLEC16A, RSPRY1, KLHDC8B, SUMF2, INKA2, CCDC32, CTIF, SLC49A3, MARCHF9, HIPK2, COPB1, WIPI2, RPS19BP1, CHCHD2, ELL, MTMR3, SFXN3, TTC3P1, IGDCC4, BBS9, NAGK, ZBTB45, DRC12,
SYNE3, DHRS12, AP1M1, RGL1, AP4M1, VPS13C, ZNF777, MESP1, ARHGAP45, SLC12A5, PLEKHO2, GAL3ST4, BSDC1, SLC23A3, ZNF578, GCC1, A1BG, PCBD1, LOC100507283, RAB18, TMEM187, NKPD1, ELMO2, ZFAND3, ZNF266,
RAB27A, THYN1, SLC9A5, NECAP1, TECPR2, USP35, VPS39, C1QL3, MLLT6, MORF4L2-AS1, C8orf82, PIK3AP1, GNB2, ZFYVE19

Gene set: KYSE-510
disease: carcinoma, squamous cell (Cell Line Ontology, CLO_0007135)
